Relations of Homo sapiens KRT74 in MSigDB transcription factor motif sets, through Pathway Commons

KRT74 has its expression controlled by RUNX1; VSX1.